lysosomal protein catabolic process
Homo sapiens, Harmonizome dataset GO Biological Process Annotations 2025

Link: http://amigo.geneontology.org/amigo/term/GO:1905146
Set type: biological process
Association: gene-biological process associations from curated gene annotations
Measurement: association by literature curation

Genes (7):
- CLN3 (CLN3 lysosomal/endosomal transmembrane protein, battenin)
- CST7 (cystatin F)
- CTSH (cathepsin H)
- LAMP2 (lysosome associated membrane protein 2)
- VMA12 (vacuolar ATPase assembly factor VMA12)
- VMA22 (vacuolar ATPase assembly factor VMA22)
- VPS13A (vacuolar protein sorting 13 homolog A)
